Organism: Mus musculus
Source: Gene Ontology annotations
Aspect: molecular function
Evidence codes: IDA direct assay

Genes annotated directly (1):
- Slc5a8 (solute carrier family 5 (iodide transporter), member 8): enables, IDA PMID:15322102

GO term: propionate transmembrane transporter activity
Enables the transfer of propionate from one side of a membrane to the other. Propionate (or propanoate) is the organic acid CH3-CH2-COOH.
Identifier: GO:0015552
Parent terms: is a short-chain fatty acid transmembrane transporter activity
